regulation of respiratory gaseous exchange by nervous system process
Sus scrofa, Gene Ontology annotations

A process carried out by the nervous system that is required for the proper control of respiratory gaseous exchange. This process occurs in the respiratory center of the brain in vertebrates.

Identifier: GO:0002087
Synonyms: neurological control of breathing; regulation of respiratory gaseous exchange by neurological system process
Parent terms: is a regulation of respiratory system process; is a nervous system process
Aspect: biological process
Evidence codes: IBA biological aspect of ancestor; IEA electronic annotation

Genes annotated directly (2):
- PHOX2B (paired like homeobox 2B): involved in, IEA
- TSHZ3 (teashirt zinc finger homeobox 3): involved in, IBA
